Organism: Xenopus tropicalis
Source: Gene Ontology annotations
Aspect: biological process
Evidence codes: IBA biological aspect of ancestor

Genes annotated directly: involved in, IBA (14):
- syt7 (synaptotagmin 7)
- syt2 (synaptotagmin 2)
- syt13 (synaptotagmin 13)
- LOC100496796 (synaptotagmin-4)
- syt1 (synaptotagmin 1)
- syt5 (synaptotagmin 5)
- syt8 (synaptotagmin 8)
- doc2b (double C2-like domains, beta)
- LOC100497338 (synaptotagmin-1)
- doc2a (double C2 domain alpha)
- rph3al (rabphilin 3A like (without C2 domains))
- syt4 (synaptotagmin 4)
- rph3a (rabphilin 3A)
- syt11 (synaptotagmin 11)

GO term: calcium-dependent activation of synaptic vesicle fusion
The regulatory process by which increased cytosolic calcium levels lead to the the fusion of synaptic vesicles with the presynaptic active zone membrane by bringing primed synaptic vesicle membrane into contact with membrane presynaptic active zone membrane.
Identifier: GO:0099502
Parent terms: is a positive regulation of synaptic vesicle fusion to presynaptic active zone membrane; part of synaptic vesicle exocytosis
